GO0008209 androgen metabolic process
Mus musculus, miEAA, miRWalk GO mature

microRNAs (8):
- mmu-miR-425-5p
- mmu-miR-30e-5p
- mmu-miR-340-5p
- mmu-miR-181a-5p
- mmu-miR-362-5p
- mmu-miR-503-5p
- mmu-miR-17-5p
- mmu-miR-7b-5p
